biomineral tissue development
Mus musculus, miEAA, miRPathDB GO Biological process mature

microRNAs (8):
mmu-miR-125b-2-3p, mmu-miR-133a-3p, mmu-miR-133b-3p, mmu-miR-148a-3p, mmu-miR-148b-3p, mmu-miR-152-3p, mmu-miR-1960, mmu-miR-201-5p
